# Lipodermatosclerosis

Organism: Homo sapiens
Source: Enrichr library Rare Diseases AutoRIF Gene Lists
Set type: genes associated with a disease
Resource: https://amp.pharm.mssm.edu/geneshot/

Genes (42):
CD79A C5 PLAUR MELK C2 TGFB1 FOXC2 ANG TGFB3 ICAM1 GAPDH FGF2 BCR RETNLB BID PDGFRB NOS2 CD68 TTPA EGFR CPD VEGFA PCNA CD4 C4A
PTS DCTD PAH ITCH COL1A1 AVP VWF FBN2 NOS3 ABCC6 C4B BAD MAL PLOD2 C6 C3 LEP
